Juvenile absence epilepsy
Homo sapiens, Orphanet rare diseases and associated genes

Juvenile absence epilepsy (JAE) is a genetic epilepsy with onset occurring around puberty. JAE is characterized by sporadic occurrence of absence seizures, frequently associated with a long-life prevalence of generalized tonic-clonic seizures (GTCS) and sporadic myoclonic jerks.

Identifier: ORPHA:1941
Parent terms: is a Variable age-onset epilepsy syndrome

Associated genes (1):
- EFHC1 (EF-hand domain containing 1): major susceptibility factor, PMID:17159113
